PMC2241646-1471-2105-8-386-S2.txt--XBP1 XBP1
Homo sapiens, Enrichr library Rummagene transcription factors

Study: PMC2241646
Set type: gene sets mined from supplementary tables of open-access papers
Resource: https://rummagene.com/

Genes (73):
- RBP2 (retinol binding protein 2)
- HABP4 (hyaluronan binding protein 4)
- MSH3 (mutS homolog 3)
- TRUB1 (TruB pseudouridine synthase family member 1)
- SMARCA1 (SNF2 related chromatin remodeling ATPase 1)
- NLRX1 (NLR family member X1)
- CALCR (calcitonin receptor)
- TOLLIP (toll interacting protein)
- PDCD6IP (programmed cell death 6 interacting protein)
- DUSP11 (dual specificity phosphatase 11)
- ZC3H15 (zinc finger CCCH-type containing 15)
- MRPL40 (mitochondrial ribosomal protein L40)
- YPEL3 (yippee like 3)
- SOCS5 (suppressor of cytokine signaling 5)
- MCMDC2 (minichromosome maintenance domain containing 2)
- GNB1 (G protein subunit beta 1)
- TNKS (tankyrase)
- ELOVL5 (ELOVL fatty acid elongase 5)
- COPS2 (COP9 signalosome subunit 2)
- LRRK1 (leucine rich repeat kinase 1)
- BZW1 (basic leucine zipper and W2 domains 1)
- FRAS1 (Fraser extracellular matrix complex subunit 1)
- BAMBI (BMP and activin membrane bound inhibitor)
- GLRA3 (glycine receptor alpha 3)
- UST (uronyl 2-sulfotransferase)
- ZSCAN26 (zinc finger and SCAN domain containing 26)
- AUP1 (AUP1 lipid droplet regulating VLDL assembly factor)
- PRRX1 (paired related homeobox 1)
- ARL6IP1 (ARL6 interacting reticulophagy regulator 1)
- LRRC28 (leucine rich repeat containing 28)
- YWHAG (tyrosine 3-monooxygenase/tryptophan 5-monooxygenase activation protein gamma)
- PIK3R5 (phosphoinositide-3-kinase regulatory subunit 5)
- EIF2S1 (eukaryotic translation initiation factor 2 subunit alpha)
- GMFB (glia maturation factor beta)
- BTBD9 (BTB domain containing 9)
- RNASEH2B (ribonuclease H2 subunit B)
- HDAC4 (histone deacetylase 4)
- MPV17 (mitochondrial inner membrane protein MPV17)
- OCLN (occludin)
- MATN2 (matrilin 2)
- MST1R (macrophage stimulating 1 receptor)
- BEAN1 (brain expressed associated with NEDD4 1)
- RIOX2 (ribosomal oxygenase 2)
- SEC11A (SEC11 homolog A, signal peptidase complex subunit)
- NPM1 (nucleophosmin 1)
- PRR14L (proline rich 14 like)
- RBMX2 (RNA binding motif protein X-linked 2)
- PANK4 (pantothenate kinase 4 (inactive))
- PSMB2 (proteasome 20S subunit beta 2)
- HUWE1 (HECT, UBA and WWE domain containing E3 ubiquitin protein ligase 1)
- UBL3 (ubiquitin like 3)
- TRAK2 (trafficking kinesin protein 2)
- RBBP7 (RB binding protein 7, chromatin remodeling factor)
- ERCC6L2 (ERCC excision repair 6 like 2)
- TRAF3IP2 (TRAF3 interacting protein 2)
- MRPS2 (mitochondrial ribosomal protein S2)
- SLC22A14 (solute carrier family 22 member 14)
- CDK6 (cyclin dependent kinase 6)
- MRPS9 (mitochondrial ribosomal protein S9)
- CD226 (CD226 molecule)
- RTF1 (RTF1 homolog, Paf1/RNA polymerase II complex component)
- KAT6B (lysine acetyltransferase 6B)
- TXNL1 (thioredoxin like 1)
- QKI (QKI, KH domain containing RNA binding)
- LAD1 (ladinin 1)
- GANAB (glucosidase II alpha subunit)
- USP34 (ubiquitin specific peptidase 34)
- TRAPPC12 (trafficking protein particle complex subunit 12)
- CAVIN2 (caveolae associated protein 2)
- PLEKHG1 (pleckstrin homology and RhoGEF domain containing G1)
- STK11IP (serine/threonine kinase 11 interacting protein)
- QSER1 (glutamine and serine rich 1)
- LAPTM4A (lysosomal protein transmembrane 4 alpha)
